# CCGGUUC

Organism: Mus musculus
Source: miEAA, miRBase Seed family mature

microRNAs (1):
mmu-miR-671-3p
